Organism: Homo sapiens
Source: DisGeNET, all sources
Class: Organism Function

Score 0.1 to 0.3 (6):
APOE, EPB41L2, LPA, ABCG2, ZNF98, PCSK9

Disease: response to statin
UMLS: C3549252
